Organism: Homo sapiens
Source: MSigDB 2026.2.Hs, GO cellular component

Members (12):
AKTIP, HOOK1, HOOK2, HOOK3, STX17, VPS11, VPS16, VPS18, VPS33A, VPS33B, VPS39, VPS41

Set: GOCC_HOPS_COMPLEX
HOPS complex
Exact source: GO:0030897
